Transcription factor: ZNF146 (zinc finger protein 146)
Species: Homo sapiens
Database: ChEA3 tissue library, adipose
Content: genes co-expressed with the factor in samples of this tissue

Co-expressed genes (300):
BBS7, TMX3, TWF1, RLIG1, SMARCAD1, MSANTD4, RECQL, MAP3K7, SLC30A9, FKTN, NAA50, AP1AR, TBK1, NOC3L, ZNF770, ALKBH8, CEBPZ, RPAP3, ZNF300, USO1, NKAPD1, GOPC, PRPF40A, ZBTB6, UTP23,
LMAN1, TIPRL, IFT57, ELMOD2, SRP72, SPCS3, PIGK, PUM3, HSPA13, NUDCD1, EDEM3, ETAA1, SOCS6, RBM7, EFR3A, PLRG1, MYNN, TRAM1, GORAB, YME1L1, RBAK, TMED7, ARFGAP3, IFT74, TFAM,
CLDN12, G3BP2, CBX3, UFM1, RAB3GAP1, EXTL2, RPE, SCFD1, C10orf88, UBE2J1, UBLCP1, BMI1, EIF2S1, KIAA1586, ZUP1, KRR1, ZFP1, MAP4K5, VTA1, BIRC2, THAP1, ZMYM1, LRRC40, COPB1, GOLGA5,
TRIQK, ZBTB2, EPRS1, ZZZ3, SEC23IP, IFIT5, TMEM181, CLIC4, SMIM13, NUDT21, TMA16, CAPZA1, MTDH, CMTR2, DDX20, ATAD1, ATP11C, CDC27, PI4K2B, PRRC1, TRMT11, DENR, BIVM, ZNF12, ARL1,
PRKD3, TRIM23, COIL, STT3B, SSR1, PHAX, SMARCA5, ZNF597, SDAD1, RWDD4, CNIH1, TMED10, JRKL, ARL13B, GNG12, GTF2H3, DNM1L, TMEM263, OTUD6B, ZBTB1, MBLAC2, ANKRD13C, ADSS2, LRCH2, HAUS6,
CUL2, IMPACT, CAND1, XRCC5, ZNF214, CHM, ZNF112, IPO7, BZW1, ELP2, ZDHHC20, CCT6A, ZMPSTE24, GSKIP, ZNF227, MAK16, TCEA1, OAT, ZBTB11, SNX14, CHIC1, SGTB, DESI2, PMS1, ARL6,
TMTC3, ZNF420, GRSF1, DPY19L3, NCBP2, COPB2, HSF2, ERGIC2, NPM1, ARMCX5, PPP4R2, IFT80, SOCS4, CDC50A, TDG, TRMT1L, FAM114A2, ZNF230, MAN2A1, SPTLC1, ABCE1, RANBP6, TBC1D23, PPAT, PGM2,
TWSG1, SLC35A5, NUFIP1, TAF2, DCAF13, COMMD2, ZCCHC10, COMMD8, RSL24D1, AP4E1, PPIL4, ABRAXAS2, UBTD2, XRCC4, RARS1, DHX29, SRPK1, KCTD9, ASB7, DCAF17, ZNF260, EFCAB7, SMIM15, NUCB2, SET,
CDC40, SKIC3, MZT1, CCDC43, ZNF92, ABHD13, NKRF, BTBD1, KLHL28, SERBP1, DSCC1, POLR2M, CROT, ZNF45, FAS, RAB8B, ZNF184, REEP3, SPTY2D1, MTREX, HMGN1, ARMCX1, YIPF5, VPS37A, ZNF197,
SLC35B3, LRIF1, EXOC5, FBXO28, MIER3, G2E3, TSR1, NARS1, GTPBP4, C6orf120, STK17A, ERLEC1, WASHC4, POLR2B, PAQR3, ZNF502, UBE2V2, POLR3G, ELP1, TAF1B, DHX40, ZBTB33, ZNF354C, MAP9, TXNDC15,
ZNF614, URI1, GTF2E1, FAM3C, IKBIP, LIN9, MOB4, NSF, THUMPD2, RBBP8, MAGT1, TMED2, GTF2F2, AGPAT5, RPS6KC1, ITGAV, ZNF569, ZBED8L, IER3IP1, CUL5, NUP54, CARNMT1, ASNSD1, SPAST, CDK7,
WDFY1, JKAMP, RNMT, DCPH1, TARS1, TMEM267, STAM2, MINPP1, KLHL9, ANKIB1, INTS13, RMI1, HSP90B1, MTFR1, RFK, TM9SF3, UBE2D1, C2orf69, KDM1B, XPOT, PDIA6, ZFR, ZC3H15, FZD6, HNRNPR
